# Human papillomavirus 122 transforming protein E6 (gene: E6)

Organism: Homo sapiens
Source: Enrichr library Virus-Host PPI P-HIPSTer 2020
Set type: human proteins that interact, or are predicted to interact, with a virus or viral protein
Resource: http://phipster.org/

Genes (13):
STAT1, YWHAH, YWHAZ, YWHAE, SFN, BRCA1, GRB2, YWHAG, SRC, BAG3, STAT3, YWHAB, YWHAQ
